# ZFR

Organism: Homo sapiens
Source: Harmonizome dataset Pathway Commons Protein-Protein Interactions
Set type: interacting protein
Association: protein-protein associations from low-throughput or high-throughput protein-protein interaction data
Measurement: association by data aggregation

zinc finger RNA binding protein.  (NCBI Entrez Gene Database, 51663)

Genes (699):
ACAA2, ACIN1, ACOT9, ACSM2B, ACTB, ADARB1, ADNP, AGBL1, AGPS, AIFM1, AIMP1, AIMP2, AKAP1, AKAP8, AKAP8L, ALYREF, ANXA2, ASPH, ATAD2, ATAD3A, ATG2B, ATP2A3, ATP5F1C, ATP5F1D, ATP5PB,
ATP5PD, ATP6V1E1, ATXN2L, BAG2, BAIAP2L1, BAZ1A, BAZ1B, BCAS2, BCLAF1, BDH1, BMI1, BYSL, C1QBP, CAD, CALU, CAND1, CAPRIN1, CAVIN1, CAVIN3, CBX8, CCAR1, CCDC86, CCT2, CCT3, CCT4,
CCT5, CCT6A, CCT7, CCT8, CDC42, CDC5L, CDK1, CDK2AP1, CEBPZ, CGN, CHAMP1, CHCHD1, CHLSN, CIRBP, CKAP4, CLPB, CLPX, CNTRL, COIL, COPS5, CORO1C, CPSF1, CPSF2, CPSF6, CPSF7,
CPT1A, CSDE1, CSE1L, CSNK2A1, CSNK2B, CSTF3, CUL3, CWC15, DAP3, DARS1, DAZAP1, DBN1, DDOST, DDRGK1, DDX1, DDX17, DDX18, DDX20, DDX21, DDX23, DDX27, DDX28, DDX3X, DDX47, DDX5,
DDX50, DDX54, DDX56, DDX6, DGKZ, DHX15, DHX16, DHX30, DHX9, DICER1, DIMT1, DKC1, DNAJA1, DNAJA2, DNAJA3, DNAJB11, DNAJB2, DNAJB6, DNTTIP2, DOK6, DPY30, DRG1, DYNC1LI1, EBNA1BP2, EEF1B2,
EEF1D, EEF1G, EFTUD2, EIF2A, EIF2S1, EIF2S3, EIF3A, EIF3B, EIF3C, EIF3D, EIF3E, EIF3F, EIF3G, EIF3H, EIF3I, EIF3K, EIF3L, EIF3M, EIF4B, EIF4G1, EIF4H, ELAVL1, EMG1, EP300, EPRS1,
EPS15L1, ERLIN2, ESCO2, ESF1, ESR1, ESR2, ETS1, ETV5, EWSR1, EXOSC10, EXOSC4, EXOSC5, EXOSC6, FAM120A, FAR1, FARS2, FASTKD2, FBL, FGFBP1, FLNA, FMR1, FTSJ3, FUBP1, FUBP3, FUS,
FXR1, FXR2, G3BP1, G3BP2, GCC2, GCFC2, GCN1, GEMIN2, GEMIN4, GEMIN5, GNL3, GRWD1, GSN, GTF2I, GTF3C1, GTF3C2, GTF3C3, GTF3C4, GTF3C5, GTPBP4, H1-1, H1-10, H1-2, H1-4, H1-5,
H2AC4, H2BC1, H2BC12L, H2BC3, H3C2, H4C6, HACD3, HADHA, HADHB, HDAC11, HDLBP, HEATR1, HHIP, HJURP, HLF, HMGN5, HNRNPA0, HNRNPA1, HNRNPA2B1, HNRNPA3, HNRNPAB, HNRNPC, HNRNPCL1, HNRNPD, HNRNPDL,
HNRNPF, HNRNPH1, HNRNPH2, HNRNPH3, HNRNPK, HNRNPL, HNRNPM, HNRNPR, HNRNPU, HNRNPUL1, HNRNPUL2, HSD17B12, HSD17B4, HSPA1B, HSPA8, HSPA9, HUWE1, IARS1, IFI16, IFIT5, IGF2BP1, IGF2BP2, IGF2BP3, IGKV4-1, IK,
IKZF1, ILF2, ILF3, IMP3, IMPDH2, IQGAP1, KANK2, KARS1, KCTD12, KDM1A, KHDRBS1, KHSRP, KIF20B, KPNA2, KPNB1, KRI1, KRR1, LACTB, LAMB1, LARP1, LARP4, LARP7, LARS1, LAS1L, LIG3,
LIMA1, LIN28B, LRPPRC, LRRC59, LTV1, MAIP1, MAP4, MARK2, MARS1, MATR3, MCCC2, MCM3, MCM5, MDN1, ME2, MED1, MED17, MED4, MEPCE, MICU1, MIDEAS, MKI67, MLF2, MLLT1, MOGS,
MOV10, MRM1, MRPL12, MRPL16, MRPL18, MRPL24, MRPL43, MRPL47, MRPL48, MRPL9, MRPS14, MRPS15, MRPS16, MRPS18B, MRPS2, MRPS22, MRPS26, MRPS27, MRPS28, MRPS31, MRPS34, MRPS35, MRPS7, MRPS9, MSH6,
MTDH, MTFMT, MTREX, MYBBP1A, MYCBP2, MYH10, MYH13, MYH14, MYH4, MYH7, MYH7B, MYH9, MYL12B, MYL6, MYLK2, MYO1C, MYO1D, NAT10, NBN, NCAPD3, NCOA3, NDUFA10, NEBL, NEFH, NELFE,
NFIL3, NKRF, NOA1, NOC3L, NOLC1, NONO, NOP14, NOP16, NOP2, NOP53, NOP56, NOP58, NOP9, NPM1, NRF1, NRIP1, NSD2, NSUN2, NUCLEOLIN, NUDT21, NUP133, NUP153, NUP85, NUP93, NUP98,
OBI1, OGA, PABPC1, PABPC3, PABPC4, PABPN1, PAXBP1, PCBP1, PCGF1, PCGF2, PCGF3, PCGF5, PCGF6, PDCD11, PELP1, PES1, PHC2, PHF5A, PHIP, PIK3CG, PIP, PKP3, PLK1, PLRG1, PML,
PNN, PNPLA6, POLD1, POLR1A, POLR1C, POLR1E, POLR1G, POLR2A, POLR2B, POLR2C, POLR2E, POLR2G, POLR2I, POM121, POP1, PPAN, PPP1CA, PPP1R10, PPP6R1, PPP6R3, PPRC1, PRDX1, PRKDC, PRMT1, PRPF19,
PRPF3, PRPF38B, PRPF4, PRPF6, PRPF8, PRRC2C, PSMD12, PTCD1, PTCD3, PTPN23, PTRH2, PUM3, PURA, PURB, PUS1, PWP1, PYCR3, PYM1, QARS, RACK1, RALY, RARS1, RB1, RBBP4, RBM10,
RBM12B-AS1, RBM14, RBM17, RBM22, RBM26, RBM28, RBM3, RBM34, RBM39, RBM42, RBMX, RCN1, RCN2, RCOR2, RFC1, RFC2, RFC4, RIF1, RIMS2, RING1, RNF2, RNPS1, RPA1, RPA2, RPA3,
RPAP1, RPF2, RPL10, RPL10A, RPL15, RPL17, RPL18, RPL18A, RPL19, RPL21, RPL22, RPL23, RPL23A, RPL24, RPL26, RPL26L1, RPL27, RPL27A, RPL29, RPL3, RPL31, RPL32, RPL35, RPL36AL, RPL38,
RPL4, RPL5, RPL6, RPL7, RPL7A, RPL8, RPLP0, RPLP1, RPLP2, RPN1, RPS10, RPS11, RPS12, RPS13, RPS14, RPS15, RPS15A, RPS16, RPS17, RPS18, RPS2, RPS23, RPS24, RPS25, RPS26,
RPS27, RPS27L, RPS28, RPS29, RPS3, RPS3A, RPS4X, RPS6, RPS7, RPS8, RPS9, RPSA, RRP1, RRP12, RRP1B, RRS1, RSL1D1, RTCA, RTCB, RTRAF, RUNX1, S100A10, SAFB, SART1, SEC16A,
SEMG2, SENP3, SERBP1, SERPINH1, SETD2, SF1, SF3A1, SF3A2, SF3B1, SF3B2, SF3B3, SF3B4, SF3B5, SFPQ, SGPL1, SHROOM3, SIRT7, SLC1A3, SLC25A3, SLC25A42, SLC3A2, SLIRP, SLTM, SMAD2, SMARCA5,
SMC1A, SMC3, SMC4, SMN2, SND1, SNRNP200, SNRNP70, SNRPA1, SNRPB2, SNRPC, SNRPD1, SNRPD2, SNRPD3, SNRPE, SNU13, SNW1, SON, SOX15, SPAG9, SPOUT1, SPTBN2, SRBD1, SRP14, SRP9, SRPRA,
SRPRB, SRRM2, SRSF1, SRSF2, SRSF3, SRSF6, SRSF7, SSB, STAG1, STAU1, STK31, STRAP, SUGT1, SUMO2, SURF6, SYNCRIP, SYNE2, TAF15, TARDBP, TCP1, TECR, TFB2M, TFIP11, THBS1, THRAP3,
THUMPD3, THY1, TJP1, TMEM109, TMOD3, TOP1, TOX4, TRA2B, TRIM28, TRMT112, TRMT6, TRMT61A, TRUB2, TSR1, TTC21B, TTC27, TTF2, TUBA4A, TUBB, U2AF2, U2SURP, UBA52, UBAP2, UBC, UBN1,
UBR1, UBR3, UBR5, UFL1, USP10, USP33, USP39, USP45, USP48, USP7, UTP14A, UTP18, UTP3, UTP4, UTP6, VCP, VDAC2, VMAC, VPS25, VPS29, VPS41, WDR18, WDR33, WDR36, WDR74,
WNK4, WRNIP1, XAB2, XRCC6, XRN2, YARS2, YBX1, YBX2, YBX3, YLPM1, YTHDC2, ZC3H11A, ZC3H15, ZC3H18, ZC3H4, ZC3HAV1, ZCCHC3, ZFP91, ZMYM2, ZNF326, ZNF512B, ZNF638, ZNF717, ZSWIM9

Link: http://www.ncbi.nlm.nih.gov/gene/51663
